Gene set: taurodontia
Species: Homo sapiens
Database: Harmonizome dataset HPO Gene-Disease Associations
Description: Increased volume of dental pulp of permanent molar. (Human Phenotype Ontology, HP_0000679)
Link: http://compbio.charite.de/hpoweb/showterm?id=HP:0000679
Set type: phenotype
Association: gene-phenotype associations by mapping disease genes to disease phenotypes
Measurement: association by data aggregation

Genes (19):
- DLX3 (distal-less homeobox 3)
- EDA (ectodysplasin A)
- FGF10 (fibroblast growth factor 10)
- FGF23 (fibroblast growth factor 23)
- FGF3 (fibroblast growth factor 3)
- FGFR2 (fibroblast growth factor receptor 2)
- FGFR3 (fibroblast growth factor receptor 3)
- FLII (FLII actin remodeling protein)
- GALNT3 (polypeptide N-acetylgalactosaminyltransferase 3)
- GJA1 (gap junction protein alpha 1)
- IFT122 (intraflagellar transport 122)
- IFT43 (intraflagellar transport 43)
- KL (klotho)
- OCRL (OCRL inositol polyphosphate-5-phosphatase)
- RAI1 (retinoic acid induced 1)
- SMOC2 (SPARC related modular calcium binding 2)
- TP63 (tumor protein p63)
- WDR19 (WD repeat domain 19)
- WDR35 (WD repeat domain 35)
